Mitotic death suppressors, FerrDb: gene and evidence
Organism: Homo sapiens

ORAI3: Mitotic-related death occurred in ORAI3-silenced cells and Bax/Bcl-2-mediated apoptotic pathway was activated as well as caspase-8 cleavage [ORAI3 inhibits Mitotic-death; deduced; PMID 37597301]
LIG4: Conversely, LIG4 or RAD52 depletion enhanced immediate mitotic death after IR and did not increase ISG expression [LIG4 inhibits Mitotic-death; validated; PMID 39805921]
POLQ: RAD52 or POLθ depletion failed to influence the outcome of S/G2-irradiated cells but instead conferred immediate mitotic arrest and death in the G1-irradiated population (Fig. 2f and Extended Data Fig. 3c,d) [POLQ inhibits Mitotic-death; deduced; PMID 39805921]
RAD52: Conversely, LIG4 or RAD52 depletion enhanced immediate mitotic death after IR and did not increase ISG expression [RAD52 inhibits Mitotic-death; validated; PMID 39805921]
RMI2: RTEL1, RMI2 and/or SLX4 depletion increased immediate mitotic arrest and death in G2-irradiated cells, whereas GEN1 siRNA had no effect (Fig. 3i and Extended Data Fig. 5a–g) [RMI2 inhibits Mitotic-death; deduced; PMID 39805921]
RTEL1: RTEL1, RMI2 and/or SLX4 depletion increased immediate mitotic arrest and death in G2-irradiated cells, whereas GEN1 siRNA had no effect (Fig. 3i and Extended Data Fig. 5a–g) [RTEL1 inhibits Mitotic-death; deduced; PMID 39805921]
SLX4: RTEL1, RMI2 and/or SLX4 depletion increased immediate mitotic arrest and death in G2-irradiated cells, whereas GEN1 siRNA had no effect (Fig. 3i and Extended Data Fig. 5a–g) [SLX4 inhibits Mitotic-death; deduced; PMID 39805921]
BRCA2: BRCA2 mutations suppress mitotic death [BRCA2 inhibits Mitotic-death; validated; PMID 39805921]
MTUS1: As shown by time-lapse video microscopy, ATIP3 depletion exacerbates cytokinesis failure and mitotic death induced by low doses of paclitaxel [MTUS1 inhibits Mitotic-death; validated; PMID 31685623]
AR: By shifting the balance to the slippage pathway, ARV7-expressing cells are more likely to escape from mitotic death induced by acute DTX treatment [AR inhibits Mitotic-death; deduced; PMID 33428943]
STARD9: Interestingly, STARD9-depletion synergizes with the chemotherapeutic agent taxol to increase mitotic death, demonstrating that STARD9 is a mitotic kinesin and a potential anti-mitotic target [STARD9 inhibits Mitotic-death; validated; PMID 22153075]
MAD2L1BP: Significantly, cells that are normally prone to mitotic slippage and resistant to spindle disruption-mediated mitotic death were also sensitized after p31comet depletion [MAD2L1BP inhibits Mitotic-death; validated; PMID 22544748]
MCTS1: Knockdown of MCT-1 protein results in intercellular bridging, chromosome mis-congregation, cytokinesis delay, and mitotic death [MCTS1 inhibits Mitotic-death; validated; PMID 22336915]
EPOR: Mitotic death induced by X-rays treatment or temozolomide exposure is potentiated by EPOR inhibition on glioma cells [EPOR inhibits Mitotic-death; validated; PMID 25544764]
EGFR: Simultaneous inhibition of EGFR and PI3K greatly enhanced radiosensitizing effect in MDA-MB-468 in terms of apoptosis and mitotic death, either inhibition of EGFR or PI3K alone could enhance radiosensitivity with a dose-modifying factor (DMFSF2) of 1.311 and 1.437, radiosensitizing effect was further enhanced by simultaneous inhibition of EGFR and PI3K with a DMFSF2 at 2.698 [EGFR inhibits Mitotic-death; validated; PMID 22414288] Simultaneous inhibition of EGFR and PI3K in MDA-MB-468 cells with combined Ly294002 and AG1478 treatment had a greater anti-proliferative effect and increased mitotic death than either treatment alone [EGFR inhibits Mitotic-death; validated; PMID 22729368]
PIK3CA: Simultaneous inhibition of EGFR and PI3K greatly enhanced radiosensitizing effect in MDA-MB-468 in terms of apoptosis and mitotic death, either inhibition of EGFR or PI3K alone could enhance radiosensitivity with a dose-modifying factor (DMFSF2) of 1.311 and 1.437, radiosensitizing effect was further enhanced by simultaneous inhibition of EGFR and PI3K with a DMFSF2 at 2.698 [PIK3CA inhibits Mitotic-death; validated; PMID 22414288] Simultaneous inhibition of EGFR and PI3K in MDA-MB-468 cells with combined Ly294002 and AG1478 treatment had a greater anti-proliferative effect and increased mitotic death than either treatment alone [PIK3CA inhibits Mitotic-death; validated; PMID 22729368]
SFN: The 14-3-3σ-/- cells died (‘mitotic catastrophe’) as they entered mitosis [SFN inhibits Mitotic-death; deduced; PMID 10524633]
PLK1: In addition, Plk1-mediated phosphorylation of Hsp70 prevented AIMACs from mitotic death [PLK1 inhibits Mitotic-death; validated; PMID 21887822]
HSPA1A: In addition, Plk1-mediated phosphorylation of Hsp70 prevented AIMACs from mitotic death [HSPA1A inhibits Mitotic-death; deduced; PMID 21887822]
HSPA1B: In addition, Plk1-mediated phosphorylation of Hsp70 prevented AIMACs from mitotic death [HSPA1B inhibits Mitotic-death; deduced; PMID 21887822]
RAD51: Pretreatment with RS-1 before irradiation significantly decreased mitotic death, promoted DNA repair and enhanced the survival of intestinal stem cells and progenitor cells and increased the number of regenerative crypt colonies thereby mitigating IR-induced gastrointestinal syndrome [RAD51 inhibits Mitotic-death; deduced; PMID 39520854]
RECQL: Silencing the RecQL1 expression by RecQL1‐siRNA induces mitotic death in vitro specifically in growing cancer cells [RECQL inhibits Mitotic-death; validated; PMID 18422747]
CHEK1: Mutation or inhibition of Chk1 results in mitotic death when cells are exposed to DNA damage [CHEK1 inhibits Mitotic-death; validated; PMID 24587136]
Pap1: Multi-copy expression of Pap1 restores growth to chk1-deficient cells exposed to camptothecin or hydroxyurea [Pap1 inhibits Mitotic-death; validated; PMID 24587136]
